Organism: Mus musculus
Source: DIANA-TarBase v9

Targets supported by HITS-CLIP (3):
- Ska2 (spindle and kinetochore associated complex subunit 2)
- Cse1l (chromosome segregation 1 like)
- Atxn7l1 (ataxin 7-like 1)

microRNA: mmu-miR-6921-5p
